Organism: Mus musculus (genes given as human orthologs)
Source: Harmonizome dataset MPO Gene-Phenotype Associations
Set type: phenotype
Association: gene-phenotype associations from phenotyping studies of knockout mice
Measurement: association by various assays depending on phenotype

Genes (57):
- ACADS (acyl-CoA dehydrogenase short chain)
- ADORA2B (adenosine A2b receptor)
- ALMS1 (ALMS1 centrosome and basal body associated protein)
- AP2A2 (adaptor related protein complex 2 subunit alpha 2)
- APOE (apolipoprotein E)
- APOF (apolipoprotein F)
- ARSK (arylsulfatase family member K)
- ASNS (asparagine synthetase (glutamine-hydrolyzing))
- ASPM (assembly factor for spindle microtubules)
- BAG3 (BAG cochaperone 3)
- BBS4 (Bardet-Biedl syndrome 4)
- BBS5 (Bardet-Biedl syndrome 5)
- BSCL2 (BSCL2 lipid droplet biogenesis associated, seipin)
- CACNG3 (calcium voltage-gated channel auxiliary subunit gamma 3)
- CD36 (CD36 molecule (CD36 blood group))
- CEBPA (CCAAT enhancer binding protein alpha)
- CPE (carboxypeptidase E)
- CSPG4 (chondroitin sulfate proteoglycan 4)
- CYP19A1 (cytochrome P450 family 19 subfamily A member 1)
- DIXDC1 (DIX domain containing 1)
- DNAJC5G (DnaJ heat shock protein family (Hsp40) member C5 gamma)
- ESR1 (estrogen receptor 1)
- FABP3 (fatty acid binding protein 3)
- FFAR4 (free fatty acid receptor 4)
- FGF10 (fibroblast growth factor 10)
- FTO (FTO alpha-ketoglutarate dependent dioxygenase)
- GIT2 (GIT ArfGAP 2)
- GPR12 (G protein-coupled receptor 12)
- HSD11B1 (hydroxysteroid 11-beta dehydrogenase 1)
- IRS2 (insulin receptor substrate 2)
- LDLR (low density lipoprotein receptor)
- LEP (leptin)
- LEPR (leptin receptor)
- LIPC (lipase C, hepatic type)
- LIPG (lipase G, endothelial type)
- LPIN1 (lipin 1)
- LPL (lipoprotein lipase)
- MAP3K1 (mitogen-activated protein kinase kinase kinase 1)
- MRAP2 (melanocortin 2 receptor accessory protein 2)
- NR1D1 (nuclear receptor subfamily 1 group D member 1)
- NRCAM (neuronal cell adhesion molecule)
- PRLHR (prolactin releasing hormone receptor)
- REG3G (regenerating family member 3 gamma)
- RGS4 (regulator of G protein signaling 4)
- SCARB1 (scavenger receptor class B member 1)
- SCP2 (sterol carrier protein 2)
- SERF1A (small EDRK-rich factor 1A)
- SIRT2 (sirtuin 2)
- SMPD1 (sphingomyelin phosphodiesterase 1)
- SOAT1 (sterol O-acyltransferase 1)
- SOAT2 (sterol O-acyltransferase 2)
- SPTLC2 (serine palmitoyltransferase long chain base subunit 2)
- SSTR1 (somatostatin receptor 1)
- TCF7 (transcription factor 7)
- TNFSF4 (TNF superfamily member 4)
- UTS2 (urotensin 2)
- WHRN (whirlin)

Gene set: increased circulating hdl cholesterol level
higher amount in the blood of the small lipoprotein:cholesterol complex that transports cholesterol out of the arteries and to the liver for reprocessing or excretion (Mammalian Phenotype Ontology, MP_0001556)
Link: http://www.informatics.jax.org/searches/Phat.cgi?id=MP:0001556
